positive regulation of interleukin-1 alpha production
Mus musculus, Gene Ontology annotations

Any process that activates or increases the frequency, rate, or extent of interleukin-1 alpha production.

Identifier: GO:0032730
Synonyms: positive regulation of IL-1 alpha production; up regulation of interleukin-1 alpha production; up-regulation of interleukin-1 alpha production; upregulation of interleukin-1 alpha production
Parent terms: is a regulation of interleukin-1 alpha production; is a positive regulation of interleukin-1 production
Regulates: positively regulates interleukin-1 alpha production
Aspect: biological process
Evidence codes: IDA direct assay; IEA electronic annotation; IMP mutant phenotype; ISO sequence orthology; ISS sequence or structural similarity

Genes annotated directly (9):
- Calca (calcitonin/calcitonin-related polypeptide, alpha): involved in, ISO
- Casp1 (caspase 1): acts upstream of or within, IMP (positively regulates interleukin-1 alpha production) PMID:18490713
- Ccl20 (C-C motif chemokine ligand 20): involved in, ISO
- Il16 (interleukin 16): involved in, IEA; ISO
- Isl1 (ISL1 transcription factor, LIM/homeodomain): involved in, IDA PMID:22727192
- Nlrp10 (NLR family, pyrin domain containing 10): involved in, ISS; IEA; ISO
- P2rx7 (purinergic receptor P2X, ligand-gated ion channel, 7): acts upstream of or within, IMP (positively regulates interleukin-1 alpha production) PMID:18490713
- Panx1 (pannexin 1): acts upstream of or within, IMP (positively regulates interleukin-1 alpha production) PMID:18490713
- S100a13 (S100 calcium binding protein A13): involved in, ISS; ISO
